# ISG expressing immune cells, Immune_plus_

Organism: Homo sapiens
Source: ScType database
Tissue: Immune_plus_

Expressed markers (12):
RSAD2 CCL3L3 IFIT5 IFIT2 IFIT1 ISG20 ISG15 CCL3 IFIT3 CCL4 CXCL10 OASL
